Organism: Homo sapiens
Source: Enrichr library BioPlex 2017
Set type: proteins that physically interact with the named protein or belong to its complex
Resource: http://bioplex.hms.harvard.edu/

Genes (13):
ERP29, IDE, LYRM4, SOST, MKLN1, HLA-DPA1, GCNT2, VWCE, NFS1, EXT2, ARMC8, NRG1, PSG8

Gene set: HLA-DPB1
